Relations of Homo sapiens MIR299 in curated interaction databases, through Pathway Commons

MIR299 interacts with AGO2 (BioGRID) [PMID 32159247].